ada2/gcn5/ada3 transcription activator complex
Homo sapiens, Harmonizome dataset GO Cellular Component Annotations 2015

A multiprotein complex that possesses histone acetyltransferase and is involved in regulation of transcription. Contains either GCN5 or PCAF in a mutually exclusive manner. The budding yeast complex includes Gcn5p, two proteins of the Ada family, and two TBP-associate proteins (TAFs); analogous complexes in other species have analogous compositions, and usually contain homologs of the yeast proteins. Both ATAC- or SAGA (see GO:0000124, SAGA complex) are involved in the acetylation of histone H3K9 and K14 residues. (Gene Ontology, GO_0005671)

Link: http://amigo.geneontology.org/amigo/term/GO:0005671
Set type: cellular component

Genes (15):
HCFC1 TADA3 KAT2A MBIP KAT14 DR1 YEATS2 UBAP2L POLE3 SGF29 WDR5 POLE4 ZZZ3 MAP3K7 KAT2B
